Organism: Gallus gallus
Source: Gene Ontology annotations
Aspect: biological process
Evidence codes: IBA biological aspect of ancestor; IEA electronic annotation; IMP mutant phenotype; TAS traceable author statement

Genes annotated directly (6):
- WNT2B (Wnt family member 2B): involved in, IMP PMID:11290326
- SMOC2 (SPARC related modular calcium binding 2): involved in, IEA
- DSTYK (dual serine/threonine and tyrosine protein kinase): involved in, IBA; IEA
- WNT8A (Wnt family member 8A): involved in, IMP PMID:11290326
- ITGB1 (integrin subunit beta 1): involved in, IEA
- WNT3A (Wnt family member 3A): involved in, TAS PMID:11290326

GO term: positive regulation of fibroblast growth factor receptor signaling pathway
Any process that activates or increases the frequency, rate or extent of fibroblast growth factor receptor signaling pathway activity.
Identifier: GO:0045743
Synonyms: positive regulation of FGF receptor signaling pathway; positive regulation of FGF receptor signalling pathway; positive regulation of FGFR signaling pathway; up regulation of fibroblast growth factor receptor signaling pathway; up-regulation of fibroblast growth factor receptor signaling pathway; upregulation of fibroblast growth factor receptor signaling pathway
Parent terms: is a positive regulation of signal transduction; is a regulation of fibroblast growth factor receptor signaling pathway
Regulates: positively regulates fibroblast growth factor receptor signaling pathway
